Elf4 (E74 like ETS transcription factor 4) (part 1 of 3)
Mus musculus, UniBind robust binding sites

Method: ChIP-seq peaks with a well-placed motif match, within 1000 bases of a transcription start site; from most of the collection's experiments

Genes with a site, most supported first (7004):
Rb1cc1, ENSMUSG00000090031, Rrs1, Snhg6, Ncoa2, Lmbrd1, Uggt1, Cnnm4, Cox5b, Unc50, Coa5, Eif5b, Txndc9, Rpl31, 1700066B17Rik, Mrps9, Wdr75, Nabp1, Hibch, Ormdl1, Pms1, Gm28778, Sf3b1, Kctd18, Sgo2a,
Fzd7, Nop58, Eef1b2, Ndufs1, Rpe, Arpc2, Aamp, Pnkd, Ankzf1, Atg9a, Glb1l, Stk16, Atg16l1, Asb1, Dtymk, Vps4b, Nifk, Actr3, Ubxn4, Dars1, Mdm4, Gm29257, Ppp1r15b, Gm26616, Snrpe,
Rabif, Arl8a, Edem3, 2810414N06Rik, Dhx9, Stx6, Axdnd1, Zbtb37, Gas5, Gm26224, Pigc, Gm38304, Gorab, Scyl3, Ccdc181, Mpc2, Dcaf6, Nuf2, Gm6345, Ufc1, Usf1, Alyref2, ENSMUSG00000091993, ENSMUSG00000094668, Ncstn,
Copa, Igsf8, Pigm, Tfb2m, Cnst, Mia3, Spata17, Gpatch2, Angel2, ENSMUSG00000097416, A130010J15Rik, Katna1, Shprh, Ltv1, Fuca2, ENSMUSG00000019865, Vta1, Ahi1, Tbpl1, LOC139637970, Rps12, Gm23130, Echdc1, ENSMUSG00000110830, Tspyl1,
Fig4, Ak9, Zbtb24, Snx3, Ostm1, Atg5, Gcc2, Septin10, Sowahc, Slc29a3, Eif4ebp2, Ddx21, Gm47257, Ddx50, Pofut2, Gm10941, Slx9, Cfap410, Pwp2, Tpgs1, Rnf126, Arhgap45, Sbno2, Cirbp, Fam174c,
2310011J03Rik, Mbd3, Rexo1, Csnk1g2, Ap3d1, Sf3a2, Plekhj1, Dapk3, ENSMUSG00000053603, Apba3, Mrpl54, Dohh, BC025920, AU041133, Nopchap1, Polr3b, ENSMUSG00000097309, Prdm4, Fbxo7, ENSMUSG00000097692, Hsp90b1, Ttc41, ENSMUSG00000092686, Nup37, Parpbp,
Ube2n, Krr1, Cct2, Nup107, ENSMUSG00000112402, Tmbim4, Llph, Kics2, Mon2, Pip4k2c, Ddit3, ENSMUSG00000092384, LOC139637967, Stat6, Naca, Nabp2, Zc3h10, Rps26, Cdk2, Pym1, Dnajc14, Ormdl2, Sarnp, Bloc1s1, Ascc2,
Thoc5, Dbnl, Ykt6, Nudcd3, A730071L15Rik, Tbrg4, Pno1, Dnaaf10, Meis1, Actr2, Ugp2, Gm12043, Ppp4r3b, ENSMUSG00000086725, Cfap36, Mat2b, Slu7, Thg1l, Med7, Mgat1, Sqstm1, Maml1, Nhp2, Sec24a, Hspa4,
Uqcrq, Rad50, Mir7671, Rapgef6, Lyrm7, Tnip1, Slc36a1, Atox1, Mfap3, Fam114a2, Cops3, Top3a, Smcr8, Tvp23b, Elac2, Zkscan6, Per1, Trp53, Eif4a1, Gps2, Med11, Slc25a11, Rnf167, Pfn1, Zfp3,
Nlrp1a, Med31, 4930563E22Rik, Zzef1, Cyb5d2, Tsr1, Sgsm2, Vps53, Nsrp1, Mir423, Phf12, Psmd11, Rad51d, Pex12, Mrm1, Dhrs11, 4930502E09Rik, Usp32, Cltc, Supt4a, Mrps23, Utp18, Mbtd1, Spag9, Mrpl27,
Eme1, Kat7, Gm11520, Phb1, Snf8, Sp2, Mrpl10, Lrrc46, Cwc25, Pgap3, Mien1, Gm12352, Wipf2, Krt10, Rab5c, Coa3, Cntd1, Rundc1, Gm27029, Ptges3l, Rpl27, Dhx8, Tmub2, Nmt1, Gosr2,
C130046K22Rik, Cdc27, Myl4, Ftsj3, Psmc5, Cep95, Ddx5, Fdxr, Armc7, Nt5c, Trim65, Acox1, Ten1, Jmjd6, Mettl23, Cant1, Tepsin, Ndufaf8, Slc38a10, ENSMUSG00000085636, Hgs, Arl16, P4hb, Sirt7, Mir6936,
Aspscr1, Cybc1, Qtgal, Rab10os, Sf3b6, Ldah, Gm25821, Adam17, Gm49586, Taf1b, Rps7, Cbll1, Polr1f, G2e3, Strn3, Psma6, Sec23a, Fbxo33, Klhl28, Togaram1, 9330151L19Rik, Gm49383, Tmx1, Jkamp, L3hypdh,
Trmt5, Slc38a6, Wdr89, Atp6v1d, Eif2s1, Pigh, Vti1b, ENSMUSG00000112545, Exd2, Erh, Slc39a9, Srsf5, ENSMUSG00000112880, Dcaf4, Psen1, Abcd4, Fcf1, Arel1, Acyp1, Gpatch2l, Sptlc2, Tshr, Cep128, Gtf2a1, Ubr7,
Gm20604, Gon7, Gm28051, Ddx24, Trmt61a, Tedc1, Wdr37, Gm48374, Gtpbp4, Heatr1, Tbce, Mplkip, Sugct, Vps41, Zscan12, C230035I16Rik, H3c7, H2bc9, Exoc2, ENSMUSG00000056257, Ripk1, Serpinb6a, Prpf4b, ENSMUSG00000113170, Riok1,
Cage1, Slc35b3, ENSMUSG00000096932, Pak1ip1, A730081D07Rik, Ranbp9, Zfp169, ENSMUSG00000053181, Ippk, Secisbp2, Sptlc1, Rnf44, Lman2, Idnk, Gm48295, Qng1, Naa35, Isca1, ENSMUSG00000089875, Zfp712, ENSMUSG00000114516, Zfp458, Zfp457, Gm17039, Gm28044,
Zfp953, Zfp58, Zfp87, Gm26965, Zfp748, 9430065F17Rik, Zfp85, Zfp273, Med10, Mrpl36, Clptm1l, Zfp825, Gm49763, Gm47469, Arb2a, Tmem161b, A230107N01Rik, Tmem167, Xrcc4, Tent2, Ap3b1, Gm9776, Poc5, Ankra2, Utp15,
Btf3, Gm9828, Ptcd2, Mrps27, Cdk7, Smim15, Mrps30, ENSMUSG00000097411, 4833420G17Rik, Oxsm, Gm47794, Rpl15, Nkiras1, Saysd1, Mrps16, Sec24c, Samd8, Comtd1, A430057M04Rik, Nek4, Timm23, Parg, Wdhd1, Socs4, Gm49150,
Ap5m1, Exoc5, Supt16, ENSMUSG00000097533, Chd8, Gm43766, Mettl3, ENSMUSG00000106481, Haus4, Acin1, 1700123O20Rik, Thtpa, Ap1g2, Ska3, Mrpl57, Mtmr6, Rnaseh2b, Hmbox1, Ints9, Ccdc25, Trim35, 1700001G11Rik, Bnip3l, Bin3, Polr3d,
Mir320, Gpalpp1, Nufip1, Pibf1, Dis3, Commd6, Tgds, Ubac2, ENSMUSG00000102112, Rpl37, Lmbrd2, Skp2, Brix1, Rad1, Zfp622, Rpl30, ENSMUSG00000115685, Vps13b, Polr2k, Atp6v1c1, Slc25a32, Dcaf13, Eny2, Nudcd1, Utp23,
Med30, Taf2, 9130401M01Rik, Ndufb9, Tatdn1, Chrac1, Zc3h3, Zfp707, ENSMUSG00000116120, C030006K11Rik, Commd5, Eif3d, Gm36738, Nol12, Eif3l, Polr2f, 1700088E04Rik, Pla2g6, Tomm22, Dnal4, Mief1, Tnrc6b, Snu13, Rrp7a, Tbc1d22a,
Chkb, ENSMUSG00000079242, Gm44502, Gxylt1, Pus7l, Irak4, Pfkm, Senp1, ENSMUSG00000097150, Ccnt1, ENSMUSG00000091050, Lmbr1l, Mcrs1, 1700120C14Rik, Cox14, Spryd3, Slc61a1, Aaas, Gm36246, Prr13, Naa60, Gm20695, ENSMUSG00000005983, Ift38, ENSMUSG00000103481,
Anks3, Dnaaf8, Alg1, Pmm2, Tmem186, Nubp1, Txndc11, Parn, Mpv17l, Pdxdc1, Prkdc, Mcm4, Spidr, Top3b, Ppil2, Thap7, Gm49785, Ess2, Tango2, Hira, Mrpl40, Psmd2, Polr2h, Magef1, Vps8,
Dnajb11, Tbccd1, Lpp, Lsg1, Rnf168, Pcyt1a, Rubcn, Zfp148, Eaf2, Golgb1, Gm49599, Hcls1, Cox17, ENSMUSG00000095464, Timmdc1, Atg3, Slc35a5, Cip2a, Dzip3, Senp7, Tfg, Tomm70a, Nsun3, Gabpa, Atp5pf,
Hemk2, Ltn1, Rwdd2b, Cct8, B130034C11Rik, Ifnar1, Itsn1, Cryzl1, Morc3, ENSMUSG00000116927, Vps26c, Rsph3a, Gm1604a, Sft2d1, 4930506C21Rik, Gm49987, Mrpl18, Tcp1, Wdr27, 1600012H06Rik, Fam120b, Psmb1, Gm6712, Riok2, Gm53028,
Zfp160, Zfp51, Gm49691, Zfp53, Zfp995, Zfp994, Gm7072, Kctd5, Tedc2, Traf7, Snord60, Rab26os, Tsc2, Nthl1, Mapk8ip3, Gm50275, Atp6v0e, Kifc5b, Cuta, Snrpc, Zfand3, Gm50019, Ndufv3, Akap8, Kifc1,
Daxx, BC051226, Rgl2, Pfdn6, Wdr46, B3galt4, Rps18, Vps52, Gpsm3, Atf6b, Dxo, Whr1, Nelfe, Skic2, Csnk2b, Gpank1, Bag6, Ddx39b, Gm22589, Cchcr1, Tcf19, Mdc1, Abcf1, Gnl1, Prr3,
ENSMUSG00000092368, Ppp1r11, Cenpq, Mmut, Nfkbie, Slc35b2, Abcc10, Rrp36, Mea1, Klhdc3, Pex6, Cnpy3, Ubr2, Taf8, Nfya, Oard1, Fem1a, Dus3l, Clpp, Gtf2f1, ENSMUSG00000109739, Gpr108, Washc1, ENSMUSG00000073374, Myl12b,
Ndc80, Mettl4-ps1, Yipf4, Birc6, Cebpz, Ndufaf7, Hnrnpll, Prepl, Camkmt, Pigf, Cript, Gm22542, Ppp1r21, Mettl4, 2700099C18Rik, Gm1976, Arhgap12, Riok3, Trappc8, Mapre2, Ino80c, Slc25a46, ENSMUSG00000092124, Sft2d3, Ercc3,
Wdr36, Paip2, Gm50163, Ankhd1, Sra1, Slc35a4, Apbb3, Wdr55, Taf7, Diaph1, Yipf5, Commd10, ENSMUSG00000117588, Grpel2, 1500015A07Rik, Fbxo38, Spink10, Napg, Nars1, Chmp1b, Gm50169, Rnmt, Mims1, BC031181, Gm50313,
Epg5, Ctdp1, Gm50209, Zfp407, Gm45871, Ndufv1, Aip, Pcx, Actn3, Zdhhc24, Dpp3, Sf3b2, Gm50203, Sart1, ENSMUSG00000117959, Fibp, Sipa1, Map3k11, Pcnx3, Ehbp1l1, Gm16538, Znhit2, Cdca5, Zfpl1, Atg2a,
Ccdc88b, Prdx5, Trmt112, Otub1, Cox8a, Mark2, Ubxn1, Snora57, 1810009A15Rik, Mir5136, Gm49416, Eml3, Rom1, Mta2, Tut1, Incenp, ENSMUSG00000118100, Gm50324, Tmem138, Cyb561a3, Vps37c, Prpf19, Ostf1, Nmrk1, ENSMUSG00000118047,
Pum3, Rfx3, Zfyve27, Hps1, Gm16244, Cutc, Cox15, Bloc1s2, ENSMUSG00000117848, Nolc1, Smndc1, ENSMUSG00000117768, Shoc2, Bbip1, Acsl5, Zdhhc6, Vti1a, Shtn1, Nmt2, Dclre1c, Cdnf, Msantd7, Hspa14, Ankrd16, Fbh1,
Mindy3, Dnajc1, Acbd5, Yme1l1, Mastl, Spopl, Tor4a, Ndor1, Tmem203, Tprn, Card9, Surf2, Surf1, Gm25541, Gm13421, Ddx31, Gtf3c4, Ttf1, Urm1, Gle1, Ptges2, Ttc16, Ptrh1, Rabepk, Fbxw2,
Rab14, Zbtb6, Rabgap1, Zbtb26, Psmb7, Rpl35, Arpc5l, Golga1, Gpd2, ENSMUSG00000054181, Nostrin, Phospho2, Cfap210, Dcaf17, Mettl8, Hat1, Scrn3, Cirsr, Gpr155, ENSMUSG00000087176, Rbm45, Zc3h15, Slc39a13, Ddb2, Arhgap1,
Zfp408, Slc35c1, Accs, Hsd17b12, Ttc17, 2810002D19Rik, Commd9, Cstf3, Eif3m, Emc7, Arhgap11a, Cdin1, Gm13977, Eif2ak4, Dnajc17, Zfyve19, Tmem87a, Ganc, Ubr1, Ccndbp1, Spg11, Ciao1, Tmem127, Chchd5, Snrpb,
Tmem230, Mcm8, Trmt6, Mkks, Slx4ip, Gm56450, Snrpb2, Zfp120, Rbck1, Bcl2l1, Pdrg1, Cbfa2t2, Pigu, Mir695, Eif6, Gm16098, Ergic3, 6430550D23Rik, Cnbd2, Scand1, Rpn2, Mroh8, Manbal, Ift52, Serinc3,
0610039K10Rik, Tomm34, Stk4, Sys1, Gm14302, Gm20458, Pigt, Acot8, Zswim3, Zmynd8, ENSMUSG00000085274, Ddx27, Ptpn1, Aurka, Cstf1, Rtf2, LOC118568483, Rae1, Rps21, Mir3091, Arfgap1, Zgpat, Arfrp1, Uckl1, Pex2,
Rbis, Ythdf3, Prkci, Ttc14, Plk4, Mfsd8, Abhd18, Gm2011, 4930577N17Rik, Gm37170, Rnf13, Serp1, Eif2a, Ssr3, ENSMUSG00000048916, Gfm1, Serpini1, Pdcd10, ENSMUSG00000074513, Rps3a1, Gm37933, Cd1d1, Gpatch4, Scamp3, Dpm3,
Cks1b, Shc1, Pygo2, Ltap1, Ubap2l, Gm53012, Tpm3, Rab13, Rps27, Lysmd1, Scnm1, Gabpb2, Gm16740, Sf3b4, ENSMUSG00000097204, Gdap2, Wdr3, Nras, Phtf1, Phtf1os, St7l, Capza1, Gstm4, ENSMUSG00000088185, Gm43435,
Prpf38b, Extl2, Slc30a7, Rtca, Agl, Alg14, Mettl14, Gar1, Lamtor3, Gm43689, Trmt10a, Mttp, Adh5, Stpg2, Pdlim5, 2410004B18Rik, Rpf1, Zranb2, ENSMUSG00000105834, Srsf11, Ubxn2b, Nbn, Mms22l, Casp8ap2, Lyrm2,
Akirin2, Smim8, Dnaja1, Mir207, Bag1, Chmp5, Nol6, Dcaf12, Fam219a, Dnai1, Dctn3, Pigo, Tln1, Creb3, Rnf38, Zcchc7, Trmt10b, Exosc3, Tbc1d2, Tex10, Inip, Slc31a1, Fkbp15, Alad, Haus6,
Rps6, Mysm1, ENSMUSG00000086251, Leprot, Mier1, Dnai4, Tmem59, Tceanc2, Yipf1, Cpt2, Orc1, Prpf38a, Mknk1, Nasp, Dph2, Med8, Szt2, Ebna1bp2, Cfap57, Ybx1, Gm37817, Zfp69, Cap1, Akirin1, Utp11,
Sf3a3, Dnali1, Snip1, Zc3h12a, Trappc3, Adprs, AU040320, Ncdn, Tmem234, Eif3i, Khdrbs1, Pef1, Taf12, Phactr4, Med18, Fam76a, Wasf2, Tmem222, Gpn2, Zfp593, Syf2, Lypla2, Hnrnpr, Cdc42, ENSMUSG00000101493,
Mul1, Tmco4, Micos10, Capzb, Sdhb, Necap2, Szrd1, Pramel12, Miip, Fv1, Mthfr, Clcn6, Pik3cd, Icmt, Tprg1l, Rer1, Morn1, Cdk11b, Gm16023, Mib2, Ssu72, Ccnl2, Krit1, Ankib1, Psmc2,
Dnajc2, Tomm7, Fastk, Dnajb6, ENSMUSG00000053121, Mpv17, Zfp513, Zfp512, ENSMUSG00000106950, Gm43852, Pisd, Tmem129, Tacc3, Trmt44, Acox3, Man2b2, Smim20, Tmem33, Gm40314, Scfd2, Exoc1, Ppat, Paics, Uba6, Utp3,
Cox18, Uso1, 5430416N02Rik, ENSMUSG00000098711, ENSMUSG00000098793, Gm42690, Gm15446, Gtpbp6, Chfr, Pgam5, Pus1, Tfip11, Ccdc121rt3, Ficd, Sart3, Iscu, Git2, Mlec, Taok3, Rbm19, Plbd2, Ddx54, Rita1, Mlxip, Gm15747,
Abcb9, Atp6v0a2, Ubc, Gm10382, Gusb, Rabgef1, Tyw1, Bcl7b, Tmem120a, Styxl1, Mdh2, Fis1, Epo, Gnb2, ENSMUSG00000090873, Spacdr, Ppp1r35, Zkscan1, Ap4m1, Mcm7, Trappc14, 6330418K02Rik, Mafk, Ap5z1, Spdye4b,
Rbak, Zdhhc4, ENSMUSG00000089889, Daglb, Eif2ak1, Ccz1, ENSMUSG00000093856, Arpc1a, Arpc1b, Gtf3a, Hsph1, N4bp2l2, ENSMUSG00000097321, Rfc3, Bet1, Rpa3, Umad1, Gm45062, Smim30, 1110019D14Rik, Wasl, Gcc1, Snd1, Atp6v1f, Tnpo3,
Tmem209, Ssmem1, Cep41, Exoc4, Gm1401, Mtpn, Mkrn1, Gm10244, Skap2, Gm44077, Gars1, Avl9, Nt5c3, Vmn1r4, Mad2l1, Immt, Gm44771, Rnf181, Tgoln1, Pole4, Pcgf1, Mogs, Dguok, Nagk, Spr,
C87436, Sec61a1, Gm44430, Abtb1, Gm15612, Ccdc174, Gm44712, Shq1, Trnt1, Thumpd3, Gm43868, Ogg1, Gm15492, Tada3, Arpc4, Emc3, Fancd2, Atg7, Rpl32, Snora7a, Efcab12, Hnrnpf, Gm43863, Bms1, Wnk1,
Kdm5a, Atp6v1e1, Bcl2l13, M6pr, Aicda, Gm5112, Phb2, Emg1, Grcc10, Rnu7, Cdca3, Usp5, Cops7a, Zfp384, Ing4, Gm44597, Ndufa9, Parp11, Gm43982, Borcs5, H2aj, ENSMUSG00000105415, Pyroxd1, Recql, Golt1b,
Etfrf1, Dnai7, Fgfr1op2, Ints13, Amn1, Leng8, D030047H15Rik, Rpl28, Isoc2b, Zfp865, U2af2, Gm45133, Epn1, Zfp787, Gm45841, Gm36371, Clcn4, Mir5620, Zfp446, Chmp2a, Ccdc9, Ccdc61, Fbxo46, Qpctl, Snrpd2,
Clasrp, Zfp180, Zfp111, Smg9, Rps19, Megf8, Ccdc97, Hnrnpul1, Rab4b, Shkbp1, Pld3, 2310022A10Rik, Zfp780b, Fbl, ENSMUSG00000109015, Zfp36, Gm44710, Mrps12, Sars2, Zfp84, Lin37, Rbm42, Cep89, Faap24, 1600014C10Rik,
ENSMUSG00000108332, AI987944, Gm17102, Zfp719, Josd2, Nr1h2, Vrk3, Zfp473, Akt1s1, Mir707, Ap2a1, Nosip, Prrg2, Odad1, Gm45442, Sergef, Gtf2h1, Hps5, Tsg101, Spty2d1, Gm32031, Fancf, Mtmr10, Gm45212, Selenos,
Gm45081, Lrrc28, Fanci, Polg, ENSMUSG00000108599, Cib1, Gdpgp1, Vps33b, Iqgap1, Wdr73, Sec11a, 2900076A07Rik, Ramac, Hikeshi, Ppme1, C2cd3, Coa4, Rab6a, Mrpl48, Anapc15, Lrrc51, Arfip2, ENSMUSG00000089847, Gm45799, Eif3f,
Tmem9b, 4930431P19Rik, Dctn5, Palb2, Lcmt1, Katnip, Gtf3c1, Rabep2, Eif3c, Gm25579, Cln3, Bola2, Slx1b, Ppp4c, Cd2bp2, Zfp688, Phkg2, Gm28198, Zfp668, Zfp646, Armc5, Zfp696, Sec23ip, Gm44672, Bet1l,
Ric8a, Gm45785, Sirt3, Psmd13, Rnh1, Phrf1, Rplp2, Chid1, Nadsyn1, Dhcr7, LTO1, Bc1, Xab2, Pet100, Stxbp2, Map2k7, Gm49320, Zfp958, Gm7461, Gm6410, Naxd, Cars2, Ing1, Tubgcp3, 4931415C17Rik,
Erich1, ENSMUSG00000074461, Atp7b, Alg11, Golga7, Gm45412, Lsm1, Bag4, Thap1, Mak16, Ubxn8, AI429214, Cfap97, Galnt7, Hpf1, Cbr4, Tmem192, Gm45242, Naf1, Nat2, Zfp868, Zfp869, Atp13a1, Zfp866, Gmip,
Ndufa13, Tssk6, Yjefn3, Gatad2a, Sugp1, Mau2, Nr2c2ap, Borcs8, Rfxank, ENSMUSG00000079033, Uba52, Kxd1, Pik3r2, ENSMUSG00000100691, Arrdc2, Use1, Ocel1, Zfp709, Rab8a, Gm16091, Fam32a, Ap1m1, Cherp, Tmem38a, Smim7,
Tmem184c, Usp38, Noazfp, Elmod2, Ndufb7, D8Ertd738e, Junb, Lonp2, Rbl2, Bbs2, Psme3ip1, Rspry1, Polr2c, Usb1, Zfp319, Gins3, Pdp2, Ciao2b, Tradd, Fbxl8, Tmem208, Fbxl9, Thap11, Sntb2, Cog8,
Nip7, Nfat5, Vac14, Cog4, Sf3b3, Zfp1, Kars1, Terf2ip, Mon1b, Chmp1a, Spata33, Cog2, Coa6, Rbm34, Mre11a, Ankrd49, Panx1, Cep295, Zfp317, Fbxl12, Ubl5, Pin1, Ppan, Icam1, Fdx2,
Gm49373, Tyk2, Kri1, Rp9, Septin7, Srpra, Foxred1, Hyls1, Pate2, Ccdc15, Hspa8, Hinfp, Slc37a4, Ube4a, Cep164, Zpr1, Pts, Gm47077, Ddx10, Idh3a, Psma4, AY074887, Imp3, Snupn, Commd4,
Prmt2ip, Scamp2, Edc3, Clk3, Ubl7, Stoml1, Arih1, Lrrc49, Rplp1, Pdcd7, Spg21, Trip4, Csnk1g1, Snx1, Usp3, Ccpg1, Pierce2, Pigb, Pigbos1, Cox7a2, Cdc50a, 4930429F24Rik, Rwdd2a, Pgm3, Cyb5r4,
Tmed3, Plscr1, U2surp, Gm28424, Atr, 1700065D16Rik, Copb2, ENSMUSG00000051074, Cep63, Anapc13, Dnajc13, Gm37563, Nudt16, Aste1, Nek11, Poc1a, Parp3, Rrp9, Manf, ENSMUSG00000090207, Nprl2, Cyb561d2, Tusc2, ENSMUSG00000102324, Apeh,
Klhdc8b, Ccdc71, Usp19, Dalrd3, Ccdc51, Tma7, Dhx30, Ccdc12, Gm42470, Cnot10, Azi2, Cmc1, Gm17399, Oxsr1, 5830454E08Rik, Ulk4, ENSMUSG00000110863, Lztfl1, Fyco1, Ppp2r3d, Otud5, Rbm3, Rbm3os, 1810030O07Rik, Zfp182,
Zbtb33, Mcts1, Slc25a14, Pabir2, Tmem185a, F8a, Ikbkg, G6pdx, Vbp1, Amer1, Igbp1, 5530601H04Rik, Pbdc1, Atp7a, Morf4l2, Gnl3l, Ribc1, Smc1a, Kdm5c, Ap1s2, Mrpl15, Tcea1, Atp6v1h, ENSMUSG00000097797, ENSMUSG00000079671,
Mybl1, Vcpip1, Gm39590, Tram1, Terf1, Eloc, D030040B21Rik, Ly96, Mcm3, Gm20587, Efhc1, Tram2, Gm28287, Tmem14a, Ogfrl1, Smap1, Ptp4a1, Prim2, 1700001G17Rik, Imp4, Vma22, Ptpn18, ENSMUSG00000100280, Plekhb2, Arid5a,
Kansl3, Sema4c, Actr1b, Inpp4a, ENSMUSG00000102231, Mgat4a, Tsga10, Gm26805, Lipt1, Mrpl30, Mitd1, Cnot11, Gm37347, Il1rl2, Il18rap, Slc67a2, AI597479, Tgfbrap1, Uxs1, Tpp2, Tex30, Ercc5, Gm37535, Myo1b, Stat1,
Nemp2, Gm37242, Mfsd6, Osgepl1, Asnsd1, Gm28551, Asdurf, Ccdc150, Hspd1, Hspe1, Mob4, Mars2, Maip1, Tyw5, Ppil3, Nif3l1, Ndufb3, Hycc2, Cflar, Casp8, Sumo1, Wdr12, Nrp2, Fastkd2, Mdh1b,
Klf7, Pikfyve, Idh1, Acadl, Lancl1, Bard1, Atic, ENSMUSG00000093843, Rpl37a, Gm29358, Zfp142, Bcs1l, Rnf25, Stk36, Ttll4, Cnppd1, Gm28294, Gmppa, Stk11ip, Farsb, Wdfy1, ENSMUSG00000104497, Mrpl44, Cul3, Gm29125,
Dock10, Rhbdd1, Mff, ENSMUSG00000097564, Trip12, Fbxo36, Slc16a14, Sp100, Gm17017, Itm2c, Armc9, Nucleolin, ENSMUSG00000073627, Inpp5d, Gm19582, Ugt1a7c, Glrp1, ENSMUSG00000088371, Cops8, Lrrfip1, Ramp1, Ube2f, Per2, Hdac4, Ndufa10,
Cops9, Dusp28, Capn10, Gpr35, Mterf4, Gm28535, D2hgdh, Gin1, Ppip5k2, 1810006J02Rik, Relch, Pign, Zcchc2, ENSMUSG00000100247, Serpinb12, Clasp1, Gm29454, Ralb, Gm27184, Tmem185b, Epb41l5, Tmem177, Tmem37, Dbi, 3110009E18Rik,
Steap3, ENSMUSG00000101275, Insig2, Gm37174, Ccdc93, Ddx18, Slc35f5, Gm37772, Gm37510, Mcm6, Mapkapk2, Eif2d, Rassf5, Ikbke, Gm37954, Srgap2, Fam72a, Ctse, Elk4, Cdk18, Gm29629, F730311O21Rik, Rbbp5, 6030442K20Rik, Cyb5r1,
Platr1, ENSMUSG00000096712, Timm17a, Phlda3, ENSMUSG00000104509, Gm28556, Dennd1b, Gm37045, Zbtb41, Aspm, Ivns1abp, ENSMUSG00000100954, Swt1, Trmt1l, Ncf2, Smg7, Rnasel, C230024C17Rik, Rgsl1, Gm29291, Xpr1, Tor1aip1, Tor1aip2, Tor3a, Fam20b,
ENSMUSG00000049881, Rasal2, 4930523C07Rik, ENSMUSG00000104111, Mrps14, Cacybp, 4933417C20Rik, Rc3h1, Cenpl, Dars2, Klhl20, Prdx6, Suco, 2810442N19Rik, Mettl13, Vamp4, Prrc2c, Slc19a2, Nme7, Blzf1, Sft2d2, Tiprl, Creg1, Pou2f1, Gm26665,
ENSMUSG00000103400, Pogk, Tmco1, Aldh9a1, Uhmk1, 4930500M09Rik, Olfml2b, Dusp12, Gm26620, ENSMUSG00000089838, Fcgr4, Cfap126, Mpz, Sdhc, Fcer1g, Ndufs2, Dedd, Arhgap30, Cd244a, Ly9, Cd48, ENSMUSG00000103083, Pea15a, Slamf9, Tagln2,
ENSMUSG00000104351, Cfap45, 4933439K11Rik, Dusp23, Ifi209, Ifi207, Or10aa1, Exo1, Sdccag8, Cep170, Adss2, Cox20, ENSMUSG00000086350, Drc8, Psen2, Gm31728, Itpkb, ENSMUSG00000055676, Acbd3, Gm38293, Sde2, Pycr2, Tmem63a, Nvl, Cnih4,
ENSMUSG00000089429, Gm5533, Srp9, Tlr5, Disp1, Aida, Brox, Taf1a, Dusp10, 1700056E22Rik, Gm37800, Hlx, Rab3gap2, Iars2, Gm37785, Cenpf, Tatdn3, Nsl1, Gm37074, Gm10516, Gm37055, Hhat, Traf3ip3, Gm32250, Cr1l,
Mtrf1l, Ulbp1, Lrp11, Zc3h12d, Gm48614, ENSMUSG00000112146, Adgb, Rab32, Utrn, Stx11, Hivep2, Cited2, Heca, Abracl, Reps1, Ccdc28a, ENSMUSG00000096977, Pex7, Bclaf1, ENSMUSG00000069713, Mtfr2, Sgk1, E030030I06Rik, ENSMUSG00000097705, Gm40614,
Stx7, Enpp1, Mir6905, Arg1, ENSMUSG00000112758, Arhgap18, Rnf146, Gm30698, Cenpw, Trmt11, Ncoa7, Hddc2, Rwdd1, Calhm6, Gm47485, Nt5dc1, Traf3ip2, Gm16364, Slc60a2b, ENSMUSG00000097890, Mfsd4b3-ps, Slc60a2a, Rpf2, Gtf3c6, ENSMUSG00000065870,
Snord3a, Amd1, Wasf1, Cdc40, Foxo3, Scml4, ENSMUSG00000111171, Ascc3, Gopc, Gm47580, Mcm9, Tbc1d32, Serinc1, Ranbp2, P4ha1, Mcu, ENSMUSG00000071280, Anapc16, Ascc1, Psap, Vsir, Sgpl1, Pald1, Hk1, Hk1os,
Vps26a, Slc25a16, Herc4, ENSMUSG00000045391, Ctnna3, 1110002J07Rik, Gm26576, Gm31763, Tfam, Ube2d1, Ipmk, Rab36, Snrpd3, Gucd1, Ddt, Gstt3, Gm20441, Gstt2, Derl3, Pcnt, Mcm3ap, Ybey, Lss, Slc19a1, Itgb2,
Sumo3, Gm49325, Ube2g2, Trpm2, Trappc10, Agpat3, Gm47992, Rrp1, Cstb, ENSMUSG00000112623, Hacl2, Cdc34, Polrmt, Ptbp1, E130317F20Rik, Arid3a, Midn, Gamt, Rps15, Uqcr11, Tcf3, Klf16, Abhd17a, Gm29093, Adat3,
Scamp4, Btbd2, Dot1l, Sgta, Map2k2, Mir5615-2, Mir5615-1, Zbtb7a, Zfr2, Pip5k1c, Cactin, Tektip1, Fzr1, Gm16104, Gna15, Gm47697, Gna11, Tle6, Sirt6, Gm10778, Zfp873, ENSMUSG00000112110, Zfp938, Gm4924, Tdg,
Txnrd1, Gm40723, Appl2, Gm37908, Mterf2, Cry1, Pwp1, 1810014B01Rik, ENSMUSG00000054027, Washc3, Utp20, Gas2l3, Scyl2, 1500026H17Rik, Actr6, Bltp3b, Ikbip, Apaf1, Slc25a3, Nedd1, Elk3, Gm17745, Amdhd1, Ccdc38, Metap2,
Ndufa12, Tmcc3, Cep83, Cep83os, Cradd, ENSMUSG00000112354, Btg1, Gm34574, ENSMUSG00000112544, ENSMUSG00000112082, Gm18409, Cep290, Tmtc3, Rlig1, Gm15663, Ccdc59, Mettl25, Gm48851, ENSMUSG00000111968, Bbs10, Atxn7l3b, ENSMUSG00000097185, Tph2, Rab21, ENSMUSG00000112301,
Tmem19, Thap2, Zfc3h1, Tspan8, Frs2, Lyz2, Mdm2, Rap1b, ENSMUSG00000112711, Helb, Gm38289, Gm15910, Lemd3, Gm48435, ENSMUSG00000111926, Tbk1, Ppm1h, Usp15, ENSMUSG00000099088, Gm4129, Slc16a7, Gm47862, Atp23, B4galnt1, Dtx3,
F420014N23Rik, Dctn2, Mars1, Arhgap9, ENSMUSG00000086499, ENSMUSG00000040195, ENSMUSG00000087163, Hsd17b6, Spryd4, Timeless, Il23a, Cnpy2, Cs, Myl6b, Cd63, Patz1, Limk2, Rnf185, 8430429K09Rik, Selenom, Morc2a, Tug1, 4921536K21Rik, Dusp18, Sf3a1,
Ccdc157, Tbc1d10a, Zmat5, Uqcr10, Nf2, Ap1b1, Gas2l1, Znrf3, Xbp1, Mrps24, Polm, Ddx56, Ogdh, Zmiz2, Ppia, ENSMUSG00000084280, Myo1g, Ccm2, Gm24000, Gm11992, Sun3, Sec61g, Fbxo48, Eldr, Plek,
Cnrip1, Ppp3r1, C1d, Spred2, Rab1a, Slc1a4, Aftph, Wdpcp, Mdh1, Tmem17, B3gnt2, Commd1, Commd1b, Cct4, Pus10, Pex13, Rel, Fancl, Vrk2, ENSMUSG00000068314, Ccdc88a, Prorsd1, ENSMUSG00000085165, Mtif2, Rps27a,
Clhc1, Rtn4, Gm12094, Eml6, Sptbn1, Acyp2, Chac2, Fbxw11, Lcp2, Dock2, Spdl1, Pank3, Rars1, Ccng1, Gm12148, Pwwp2a, Ttc1, Ublcp1, Havcr2, Rack1, Gm25296, Zfp62, Gm12195, Mgat4b, Ltc4s,
Canx, Hnrnph1, Rufy1, Clk4, Msantd5l, Hnrnpab, Rmnd5b, Trappc2b, Sar1b, Jade2, Ube2b, Gm12204, Ppp2ca, ENSMUSG00000093006, Vdac1, Slc22a5, Slc22a21, Pdlim4, Ccdc69, Slc36a3os, Sap30l, 2010001A14Rik, Cnot8, Mrpl22, Sh3bp5l,
Zfp672, Gm12258, 2810021J22Rik, Trim11, 2310058D17Rik, Iba57, Arf1, Zkscan17, 4933439C10Rik, Nlrp3, Flcn, ENSMUSG00000087249, 4930412M03Rik, Tom1l2, Drc3, Gid4, Atpaf2, Drg2, Dhrs7b, Tmem11, Natd1, Mapk7, Grap, Akap10, Specc1,
Pigl, Ubb, ENSMUSG00000087120, Trpv2, Snord49b, Snord49a, 2410006H16Rik, Lrrc75a, Mmgt2, Gm27194, Pmp22, Cox10, ENSMUSG00000087497, Adprm, Sco1, Stx8, Cfap52, Pik3r5, Ndel1, Rpl26, Borcs6, ENSMUSG00000072809, Snord118, Cntrob, Trappc1,
Cyb5d1, Naa38, Fxr2, Gm12309, Tnfsf13, Fgf11, Kctd11, Ctdnep1, Elp5, ENSMUSG00000105100, Gabarap, Phf23, Dlg4, Mgl2, Gm12311, Clec10a, Bacc1, Pld2, ENSMUSG00000072768, 4930544D05Rik, Camta2, Nlrp1b, Nlrp1c-ps, Ube2g1, Ankfy1
